# Transient Neonatal Hyperparathyroidism

Organism: Homo sapiens
Source: Rat Genome Database disease ontology annotations
Evidence codes: IAGP association of genotype and phenotype

A disease characterized by interference with placental maternal-fetal calcium transport, causing fetal calcium deficiency resulting in hyperparathyroidism and metabolic bone disease. Affected infants present at birth with prenatal fractures, shortened ribs, and bowing of long bones, as well as respiratory and feeding difficulties. Postnatal recovery or improvement is observed once calcium is provided orally.

Genes annotated directly (1):
- TRPV6 (transient receptor potential cation channel subfamily V member 6): IAGP from ClinVar; IAGP from OMIM; IAGP from ClinVar PMID:25741868; 1 more

Identifier: DOID:9004047
Synonyms: HRPTTN; TRPV6-RELATED CONDITION
Parent terms: is a hyperparathyroidism
